early endosome to Golgi transport
Dictyostelium discoideum, Gene Ontology annotations

The directed movement of substances from early endosomes to the Golgi.

Identifier: GO:0034498
Synonyms: PGE to Golgi transport; post-Golgi endosome to Golgi transport
Parent terms: is a retrograde transport, endosome to Golgi; is a Golgi vesicle transport
Aspect: biological process
Evidence codes: IBA biological aspect of ancestor

Genes annotated directly: involved in, IBA (6):
DDB_G0274803 DDB_G0285711 trappc10-1 trappc10-2 trappc2 trappc2l
